# epidermolytic palmoplantar keratoderma 2

Organism: Rattus norvegicus
Source: Rat Genome Database disease ontology annotations
Evidence codes: ISO sequence orthology

An epidermolytic palmoplantar keratoderma that has material basis in heterozygous mutation in the KRT1 gene on chromosome 12q13.13.

Genes annotated directly (1):
- Krt1 (keratin 1): ISO from OMIM; ISO from ClinVar PMID:11286630

Identifier: DOID:0070551
Synonyms: EPPK2
Parent terms: is a autosomal dominant disease; is a epidermolytic palmoplantar keratoderma
